Transcription factor: MSGN1 (mesogenin 1)
Species: Homo sapiens
Database: ChEA3 tissue library, adipose
Content: genes co-expressed with the factor in samples of this tissue

Co-expressed genes (300):
TPRX1P1, NEU2, HMGA1P7, RP4-614C10.4, RP1-8B22.2, IL6RP1, CTD-2323K18.3, CCDC185, AC074290.1, RP11-134G8.2, ATXN3L, CSTP2, AC103563.7, TSEN15P3, AC010141.6, TSPY24P, RP11-23A22.1, CTD-2351A8.1, RP11-375D13.1, UNCX, HNRNPDP2, BSNDP4, HMGN1P20, RP11-666A20.3, RP11-385N17.3,
RP11-622O11.5, MTND1P26, C6orf15, VENTXP2, RP11-241I20.4, USP17L27, USP17L28, USP17L29, USP17L30, OR1A1, AC006335.6, RP11-380N8.6, RP11-1H8.6, RP11-776A13.4, REXO1L11P, RP11-428F18.2, RP11-365D23.2, COTL1P1, RPL35AP, BOD1P2, OR5H14, AP001342.1, RP11-486O13.3, RPL35AP22, RP11-419C5.3,
OR5AC1, RP11-782E2.2, RP1-81D8.4, PRAMEF26, IGLV10-67, RPL30P6, RP5-1193P9.2, RFPL4AP5, OR4A19P, OR4A41P, DUXAP11, MAGEA9, AC073143.1, B3GNTL1P2, CDRT15P5, RP11-561G1.3, OR51S1, CCNB1IP1P2, RP11-440L16.1, RP1-209B9.2, RP11-10A14.8, KRTAP22-1, IGKV2-23, RP11-293G6__B.8, RP3-377O6.2,
AP000358.5, RPS17P17, PTP4A1P4, SLC20A1P3, OR6C70, OR4A43P, MYCLP2, AGGF1P4, LL22NC03-23C6.12, RP5-998G20.1, RP11-313I2.8, RP5-1128N12.2, OR5H4P, SNRPEP8, RP11-467I20.5, RP11-548K12.9, MTHFD2P2, RP11-314A15.3, MRGPRG, RPL7AP13, IGKV2-14, RP11-143E21.1, RP11-1325J9.1, H2ACP1, MAGEA7P,
TRAV32, RP11-627D16.2, FGF3, MLECP1, RP11-359P18.5, RP11-272M24.2, AC007967.2, OR10AK1P, RP11-160K17.1, RP3-433G13.1, AC068135.1, RP11-529O20.2, RP11-494I9.1, DMAC1P1, UBL5P3, SLC25A5P9, ADAD1P2, RP11-559N14.6, CTC-280C13.1, OR10AF1P, CDRT15P2, RP11-107P7.2, ZNF519P4, AE000660.21, RP11-31H15.2,
IGHVII-51-2, RP11-759A9.2, AC003958.1, KRT41P, AC087651.2, MRPS18CP4, RP5-905H7.6, RP11-421H10.2, RP11-554L12.2, PRELID3BP1, RP1-90J4.2, RP1-269O5.3, MTND4LP26, DEFB106A, LCE3E, OR11Q1P, BNIP3P31, RP11-169E6.3, FAM197Y1P, OR1M4P, RP11-82O2.2, C2orf69P4, NENFP3, RP13-577H12.3, RP11-476J6.1,
CTD-2007F2.1, AC004866.3, EPPIN-WFDC6, RP5-905H7.4, GS1-383H3.6, RP11-464I4.1, RP11-196D18.2, AARS1P1, ABC8-43014700C16.1, AC005042.1, AC006335.10, AC006499.9, AC007322.3, AC007322.5, AC007742.3, AC008622.1, AC009121.1, LINC03052, AC010086.5, AC010141.8, AC010154.2, AC010518.3, AC011380.1, AC012363.1, AC016734.1,
AC017019.1, AC018902.1, AC022210.1, AC026449.1, AC055866.1, AC063956.1, AC063956.2, AC069157.1, AC069499.1, AC073130.2, AC087651.1, AC091304.1, AC097463.2, AC098784.1, AC104581.1, AC105009.1, AC126407.1, AC127391.3, AF196972.10, AL049872.1, AL133475.1, AL135842.1, AL138751.1, AL158839.1, AL162426.1,
AL356135.1, AP000350.7, AP001506.1, AP001888.1, BTG4P1, CDY12P, CDY13P, CDY15P, CDY19P, CDY8P, CH17-184J24.2, CH17-184J24.3, CH17-184J24.4, CH17-184J24.5, CH17-220P3.1, CH17-220P3.2, CH17-220P3.3, CH17-223I5.1, CH17-223I5.7, CLUHP2, COX6CP8, CR759815.1, CR847794.1, CT476828.1, CT476828.10,
CT476828.12, CT476828.13, CT476828.14, CT476828.15, CT476828.16, CT476828.17, CT476828.18, CT476828.19, CT476828.2, CT476828.23, CT476828.24, CT476828.25, CT476828.3, CT476828.4, CT476828.6, CT476828.7, CT476828.8, CT476828.9, CT47A10, CT47A2, CT47A3, CT47A4, CT47A5, CT47A6, CT47A8,
CT47A9, CTA-125H2.3, CTD-2031P19.4, CTD-2057D4.2, CTD-2194M22.1, CTD-2230M5.1, CTD-2526A2.6, CTD-3216D2.4, CU104787.1, DASS-23B5.2, DAZ3, DEFB105B, DEFB106B, DEFB113, DEFB117, DNAJC19P3, DNM1P30, DUX4L10, DUX4L11, DUX4L12, DUX4L14, DUX4L15, DUX4L21, DBET, FABP5P13,
FCF1P9, GNG5P1, GS1-309P15.3, GU182338.2, GU182343.7, GU182353.5, GU182354.3, GU182354.5, GU182355.5, GU182358.3, GU182360.3, HLA-N, HSFY6P, HSFY7P, HSFY8P, IGHD1-1, IGHD1-14, IGHD1-20, IGHD1-26, IGHD1-7, IGHD1OR15-1A, IGHD1OR15-1B, IGHD2-21, IGHD2OR15-2A, IGHD2OR15-2B
